Organism: Rattus norvegicus
Source: miEAA, GO Annotations indirect mature

microRNAs (4):
- rno-miR-1-3p
- rno-miR-9a-3p
- rno-miR-223-3p
- rno-miR-187-3p

microRNA set: potassium channel activity (GO:0005267)
